egg cylinder
Mus musculus, Alliance of Genome Resources curated wild-type expression

Identifier: EMAPA:36119
Parent terms: is a early conceptus
Child terms with annotated genes: extraembryonic component (2118); epiblast (183); primitive endoderm (224)
Aspect: anatomical structure
Further genes annotated only to more specific terms: 2151

Genes expressed here (21):
- Anxa7 (annexin A7): (TS07, immunohistochemistry) PMID:15819996
- Ccn5 (cellular communication network factor 5): (TS07, immunohistochemistry) PMID:22926930
- Cdh1 (cadherin 1): (TS07, immunohistochemistry) PMID:17011554; (TS08, immunohistochemistry); 1 more
- Ctnnb1 (catenin beta 1): (TS07, immunohistochemistry) PMID:17011554
- Eomes (eomesodermin): (TS07, immunohistochemistry) PMID:33127892
- Ezh2 (enhancer of zeste 2 polycomb repressive complex 2 subunit): (TS07, immunohistochemistry) PMID:35974030
- Il6st (interleukin 6 signal transducer): (TS08, RT-PCR) PMID:8843390; (TS07, RT-PCR) PMID:8843390
- Lcp1 (lymphocyte cytosolic protein 1): (TS07, immunohistochemistry) PMID:2686960
- Lif (leukemia inhibitory factor): (TS07, RT-PCR) PMID:8843390; (TS08, RT-PCR) PMID:8843390
- Lifr (LIF receptor alpha): (TS08, RT-PCR) PMID:8843390; (TS07, RT-PCR) PMID:8843390
- Mapk1 (mitogen-activated protein kinase 1): (TS08, immunohistochemistry) PMID:22698281
- Mapk3 (mitogen-activated protein kinase 3): (TS08, immunohistochemistry) PMID:22698281
- Nodal (nodal growth differentiation factor): (TS08, knock-in reporter) PMID:9598342
- Pard6b (par-6 family cell polarity regulator beta): (TS07, immunohistochemistry) PMID:33127892
- Pls1 (plastin 1 (I-isoform)): (TS07, immunohistochemistry) PMID:2686960
- Pls3 (plastin 3 (T-isoform)): (TS07, immunohistochemistry) PMID:2686960
- Ptprv (protein tyrosine phosphatase receptor type V): (TS07, RT-PCR) PMID:8843390; (TS08, RT-PCR) PMID:8843390
- Smad1 (SMAD family member 1): (TS07, immunohistochemistry) PMID:22698281; (TS08, immunohistochemistry) PMID:22698281
- Smad2 (SMAD family member 2): (TS08, immunohistochemistry) PMID:22698281
- Smad5 (SMAD family member 5): (TS07, immunohistochemistry) PMID:22698281; (TS08, immunohistochemistry) PMID:22698281
- Sox17 (SRY (sex determining region Y)-box 17): (TS07, immunohistochemistry) PMID:33127892
